Organism: Rattus norvegicus
Source: Enrichr library MoTrPAC 2023
Set type: genes responding to endurance training in rat tissues
Resource: https://motrpac-data.org/

Up-regulated or higher (8):
- Calml3 (calmodulin-like 3)
- Tkfc (triokinase and FMN cyclase)
- AABR07044416.2
- Sytl5 (synaptotagmin-like 5)
- AABR07051562.1
- Gucy2g (guanylate cyclase 2G)
- Krt14 (keratin 14)
- Igfn1 (immunoglobulin-like and fibronectin type III domain containing 1)

Down-regulated or lower (17):
Igsf5, Foxa2, Lig1, AABR07024139.1, AC129815.1, Jhy, Tlx2, Nudc, Pla2g1b, Cxcr1, Wdr62, Cpne1, Entpd8, Atp13a4, Pigg, Apof, Sult2a2

Gene list: T99-Vena-Cava Male 8W
